Organism: Homo sapiens
Source: Harmonizome dataset GeneSigDB Published Gene Signatures
Set type: PubMedID
Association: gene-PubMedID associations by PubMedID of publication reporting gene signature
Measurement: association by data aggregation

Genes (360):
RSL1D1 HAGH ADORA2B CFAP36 ELOA MIMS1 SLC31A2 AKR1B10 TMEM161B CLIC3 PDCD4 ACKR2 CNRIP1 SLC26A2 PXMP4 SOX17 LONP1 LYST NCOA1 RPH3AL AOX1 MGP TRMT6 EMP1 ZNF468
IL24 PAICS C1D LRIG3 SSTR1 TIGAR MED4 FGD4 SLC18B1 OAT CLEC11A ITLN1 CBR1 GGH TFRC CCNYL1 RUNX2 TSFM COL6A1 CD44 KATNAL1 PPIL4 LACTB2 CUTC TSPAN14
KCNT2 RPSA ANAPC1 SPARCL1 EEF1E1 JPT1 C7 SNRPA1 ME1 RASL11B QDPR EPOR BAMBI DLAT HIPK2 MEST LTBP1 CD58 HMGCR S100A6 DCLK1 STK39 DPP4 SLC31A1 CMTR1
PTPRJ RPS2 OSGEPL1 MB21D2 BCL2L13 CDKN2C WDR4 MTX2 GTPBP4 SGMS1 EID2 TMEFF1 NFE2L3 EXPH5 UCHL1 IPO4 CHCHD3 RDH10 NTAN1 COX20 NEFH SNAP29 RGS10 CADPS2 LURAP1L
SLC35A4 PDGFC TEK SLC44A2 GATA6 ATP11A DSP POU4F2 MRPL13 MAGEH1 FBXL20 BID ADARB1 NUDCD2 DDX6 IRAK3 PRR5L TMEM80 AS3MT RAPGEF6 CA9 TXNDC9 KCNE4 SRSF2 PAPPA
RMC1 ATP6V1C1 PPP4R4 CTHRC1 NAE1 PSMD14 TGFBR1 CYTH3 SRPX2 CASP1 NSMAF PLPP3 CD34 CREB3L1 HSD17B6 ARL6IP1 CTDSPL ALDH1A3 FAM177A1 INMT NPPB WWP2 ATP6V1E1 TNFAIP2 H6PD
MRPS23 C1orf198 LIMCH1 PDGFA ZNF236 SYNGR1 ALDH3A2 TRMT5 PAIP1 PIK3C3 COL6A3 FRMD6 SLC11A2 CTPS1 RARRES1 GDF15 G6PC2 IL18 TAF15 SLC3A2 TSPAN8 PRXL2A PCGF6 HSPB8 RRN3
TMEM37 MAP3K8 TP53I11 CD200 SERPINF1 EXOC3 LRRC23 GLIS3 PDCD2 HSPA9 JMJD7-PLA2G4B ABHD4 RHPN2 EIF5A2 B4GALT1 TMEM168 MYO10 DHRS3 MTRF1L JAG2 SLC1A1 ENY2 AFG3L2 MAGED4B SLC25A4
TAF6 PLP1 ANGPTL1 DOCK11 NPR3 RAPH1 PRKX NT5C2 MMP14 CYP17A1 F10 CAPN3 NTRK3 CREB3 PAX4 GLRX CYB5A LEPROTL1 NDUFV2 MRPL4 CLU CYSTM1 TMEM68 NDUFAF4 GIT1
SQLE HAS2 IMPDH1 PLLP CHST7 FHDC1 MME LETMD1 WDR5 RAB33B CHD6 PRCD LYPLAL1 PMM2 CFI KLHL23 SERPING1 BORCS7 FDX1 PWWP3B ITGB8 SH2D4A RNF144A LUM TFDP1
ZBED10P CITED2 TMEM35A DKK1 PDGFRL ADGRG6 PLXNC1 HEY1 UBE2V2 TXNRD1 NUBPL AP1S3 TAT PDZRN3 KLHL5 PLA2G7 ITGA10 LMBR1L PCDH7 SUPT16H SFXN1 NEDD8 SLC35E3 LIPG SLC22A14
WDR91 SIPA1L1 RFTN2 EIF2AK1 NUTF2 STARD3NL COL15A1 FAT4 WNT5A NOX4 GSG1 ERI2 ZFP36L1 USP14 NQO1 RC3H1 IDH1 NTN4 DDX21 ANXA3 PGAP1 LACTB TMEM200A IGFBP3 KHDRBS3
AHRR PUS7 PPM1D DDX5 SC5D ADGRA2 C3 PTGDS CARD8 VCAM1 UST EDNRA MARCHF5 COX16 SSBP2 HK2 EIF3F ACSL4 GABBR2 GNAI1 CXADR NMT2 RASSF2 UCHL3 IPO5
FAM168A FLRT2 SWAP70 ZNF45 HMGCS1 WASHC5 YWHAB ECI2 ADAM19 METTL23 PNMA2 CA2 HPSE RAPGEF4 CCDC69 SMC2 ZBTB38 NMNAT1 FMO2 HIGD1A TSHZ1 MSMO1 ID2 EIF2S3 IDI1
C1orf54 SBSPON RRP15 NT5E PSMD7 CPZ KDSR CDC42EP3 MAFIP ERICH1

Gene list: 12734205-TableS2
Study: PMID:12734205
Link: http://genesigdb.org/genesigdb/signaturedetail.jsp?signatureId=12734205-TableS2
